meiotic telomere tethering at nuclear periphery
Saccharomyces cerevisiae S288C, Gene Ontology annotations

The process in which a telomere is maintained in a specific location at the nuclear periphery, as part of a meiotic cell cycle.

Identifier: GO:0044821
Parent terms: is a telomere tethering at nuclear periphery; is a meiotic telomere clustering
Child terms with annotated genes: meiotic attachment of telomere to nuclear envelope (1)
Aspect: biological process
Evidence codes: IDA direct assay

Genes annotated directly (1):
- MPS2 (Mps2p): involved in, IDA PMID:32967926

Further genes annotated to more specific terms (1):
NDJ1
